GO term: NADH dehydrogenase activity
Species: Sus scrofa
Database: Gene Ontology annotations
Description: Catalysis of the reaction: NADH + H+ + acceptor = NAD+ + reduced acceptor.
Identifier: GO:0003954
Parent terms: is a oxidoreductase activity, acting on NAD(P)H
Child terms with annotated genes: NADH dehydrogenase (ubiquinone) activity (18); NADH dehydrogenase (quinone) (non-electrogenic) activity (2)
Aspect: molecular function
Evidence codes: IBA biological aspect of ancestor; IEA electronic annotation

Genes annotated directly (5):
- NDUFV2 (NADH:ubiquinone oxidoreductase core subunit V2): contributes to, IBA
- ND4 (NADH dehydrogenase subunit 4): contributes to, IBA
- ENOX1 (ecto-NOX disulfide-thiol exchanger 1): enables, IEA
- ND1 (NADH dehydrogenase subunit 1): contributes to, IBA
- NDUFS3 (NADH:ubiquinone oxidoreductase core subunit S3): enables, IEA

Further genes annotated to more specific terms (16):
RTN4IP1, ND4L, NDUFS2, A0A8W4FK40, NQO1, NDUFS7, NDUFS8, NDUFS4, NDUFB7, ND5, A0A8W4F6I5, ND6, ND3, ND2, NDUFS1, NDUFV1
